Organism: Macaca mulatta
Source: Gene Ontology annotations
Aspect: biological process
Evidence codes: IBA biological aspect of ancestor; IEA electronic annotation

Genes annotated directly (6):
- ACP3 (acid phosphatase 3): involved in, IEA
- ADK (adenosine kinase): involved in, IBA; IEA
- PRPS1 (phosphoribosyl pyrophosphate synthetase 1): involved in, IEA
- TTR (transthyretin): involved in, IBA
- UOX (urate oxidase): involved in, IEA
- URAH (urate (hydroxyiso-) hydrolase): involved in, IBA; IEA

Further genes annotated to more specific terms (9):
DPYD PAICS SHMT1 GART PPAT GDA XDH APRT HPRT1

GO term: purine nucleobase metabolic process
The chemical reactions and pathways involving purine nucleobases, one of the two classes of nitrogen-containing ring compounds found in DNA and RNA, which include adenine and guanine.
Identifier: GO:0006144
Synonyms: purine base metabolic process; purine base metabolism
Parent terms: is a nucleobase metabolic process; is a purine-containing compound metabolic process
Child terms with annotated genes: purine nucleobase catabolic process (4); purine nucleobase biosynthetic process (7); adenine metabolic process (2); guanine metabolic process (3); hypoxanthine metabolic process (3); xanthine metabolic process (1)
